Translesion synthesis by POLI
Rattus norvegicus, Reactome, Enrichment Map gene sets

Identifier: R-RNO-5656121.1
Note: members projected from human orthologs

Genes (17):
- Mad2l2 (mitotic arrest deficient 2 like 2)
- Pcna (proliferating cell nuclear antigen)
- Poli (DNA polymerase iota)
- Rev1 (REV1, DNA directed polymerase)
- Rev3l (REV3 like, DNA directed polymerase zeta catalytic subunit)
- Rfc1 (replication factor C subunit 1)
- Rfc2 (replication factor C subunit 2)
- Rfc3 (replication factor C subunit 3)
- Rfc4 (replication factor C subunit 4)
- Rfc5 (replication factor C subunit 5)
- Rpa1 (replication protein A1)
- Rpa2 (replication protein A2)
- Rpa3 (replication protein A3)
- Rps27a (ribosomal protein S27a)
- Ubb (ubiquitin B)
- Ubbl1 (ubiquitin B like 1)
- Ubc (ubiquitin C)
